Gene list: PMC6762067 F1
Species: Homo sapiens
Database: Enrichr library PFOCR Pathways 2023
Study: PMC6762067
Set type: genes read from a pathway figure of a published paper
Resource: https://pfocr.wikipathways.org/

Genes (18):
- PRKCZ (protein kinase C zeta)
- HDGF (heparin binding growth factor)
- APP (amyloid beta precursor protein)
- PRKCG (protein kinase C gamma)
- ARAF (A-Raf proto-oncogene, serine/threonine kinase)
- PRKCD (protein kinase C delta)
- MET (MET proto-oncogene, receptor tyrosine kinase)
- RAF1 (Raf-1 proto-oncogene, serine/threonine kinase)
- INS2
- HRAS (HRas proto-oncogene, GTPase)
- INS (insulin)
- PRKCA (protein kinase C alpha)
- KRAS (KRas proto-oncogene, GTPase)
- ARC (activity regulated cytoskeleton associated protein)
- UBB (ubiquitin B)
- PRKCI (protein kinase C iota)
- NRAS (NRAS proto-oncogene, GTPase)
- EGF (epidermal growth factor)
